Organism: Homo sapiens
Source: Harmonizome dataset HMDB Metabolites of Enzymes
Set type: metabolite
Association: protein-metabolite associations by manual literature curation
Measurement: association by literature curation

Genes (34):
- APOA1 (apolipoprotein A1)
- APOA4 (apolipoprotein A4)
- APOA5 (apolipoprotein A5)
- APOB (apolipoprotein B)
- APOC3 (apolipoprotein C3)
- APOE (apolipoprotein E)
- CD36 (CD36 molecule (CD36 blood group))
- CEL (carboxyl ester lipase)
- CES1 (carboxylesterase 1)
- CETP (cholesteryl ester transfer protein)
- CPT1A (carnitine palmitoyltransferase 1A)
- CPT1B (carnitine palmitoyltransferase 1B)
- CPT2 (carnitine palmitoyltransferase 2)
- DGAT1 (diacylglycerol O-acyltransferase 1)
- DGAT2 (diacylglycerol O-acyltransferase 2)
- LIPA (lipase A, lysosomal acid type)
- LIPC (lipase C, hepatic type)
- LIPE (lipase E, hormone sensitive type)
- LIPF (lipase F, gastric type)
- LIPG (lipase G, endothelial type)
- LPL (lipoprotein lipase)
- MGLL (monoglyceride lipase)
- MOGAT1 (monoacylglycerol O-acyltransferase 1)
- MOGAT2 (monoacylglycerol O-acyltransferase 2)
- MOGAT3 (monoacylglycerol O-acyltransferase 3)
- MTTP (microsomal triglyceride transfer protein)
- P4HB (prolyl 4-hydroxylase subunit beta)
- PLB1 (phospholipase B1)
- PNLIP (pancreatic lipase)
- PNLIPRP1 (pancreatic lipase related protein 1)
- PNLIPRP2 (pancreatic lipase related protein 2 (gene/pseudogene))
- PNPLA3 (patatin like domain 3, 1-acylglycerol-3-phosphate O-acyltransferase)
- PNPLA4 (patatin like domain 4, phospholipase and triacylglycerol lipase)
- SLC27A1 (solute carrier family 27 member 1)

Set: TG(18:3(6Z,9Z,12Z)/18:4(6Z,9Z,12Z,15Z)/18:3(9Z,12Z,15Z))
Link: http://www.hmdb.ca/metabolites/HMDB53188
